Organism: Nakaseomyces glabratus CBS 138
Source: Gene Ontology annotations
Aspect: biological process
Evidence codes: IEA electronic annotation

Genes annotated directly (1):
- CAGL0C00517g: acts upstream of or within, IEA

GO term: peptidyl-arginine methylation
The addition of a methyl group to an arginine residue in a protein.
Identifier: GO:0018216
Parent terms: is a protein methylation; is a peptidyl-arginine modification
